Organism: Caenorhabditis elegans
Source: Alliance of Genome Resources disease annotations
Evidence codes: IEA electronic annotation

Associated genes (5):
- dep-1 (Receptor-type tyrosine-protein phosphatase dep-1): implicated via orthology, IEA based on PTPRB (Hsa)
- kcnl-1 (Calmodulin-binding domain-containing protein): implicated via orthology, IEA based on KCNN4 (Hsa) | marker via orthology, IEA based on KCNN4 (Hsa)
- kcnl-3 (Small conductance calcium-activated potassium channel-like protein 3): marker via orthology, IEA based on KCNN4 (Hsa) | implicated via orthology, IEA based on KCNN4 (Hsa)
- kcnl-4 (Calmodulin-binding domain-containing protein): marker via orthology, IEA based on KCNN4 (Hsa) | implicated via orthology, IEA based on KCNN4 (Hsa)
- sta-1 (Signal transducer and activator of transcription 1): implicated via orthology, IEA based on STAT3 (Hsa)

Further genes annotated to more specific terms (4):
- age-1 (Phosphatidylinositol 3-kinase age-1)
- ver-1 (Protein ver-1)
- ver-3 (Tyrosine-protein kinase receptor ver-3)
- ver-4 (Tyrosine-protein kinase receptor ver-4)

Disease: angiosarcoma
A vascular cancer that derives from the cells that line the walls of blood vessels or lymphatic vessels.
Identifier: DOID:0001816
Synonyms: angiosarcomas; hemangiosarcoma; hemangiosarcomas
Parent terms: is a sarcoma; is a vascular cancer
Child terms with annotated genes: breast angiosarcoma (5)
